Organism: Homo sapiens
Source: Harmonizome dataset GeneRIF Biological Term Annotations
Set type: biological term
Association: gene-biological term associations from literature-supported statements describing functions of genes
Measurement: association by literature curation

Genes (96):
ACKR2, ADIPOQ, ADIPQTL2, AGRN, ANKK1, AOC3, APOA1, APOB, APP, ASPSCR1, ATXN3, CCL20, CCN2, CCNC, CD163, CDH1, CDKN2A, CFTR, CHRM3, CLEC4M, COMT, CPE, CRP, CTRC, CXCL10,
DEK, DRD2, DRD4, EDN1, EGFR, EIF4E, ETS2, F5, F9, FCGR1A, FUT4, GATA3, GLRA1, HIF1A, HPX, HSD17B1, IFNG, IFNL3, IL1B, IL20, IL22, IL4, KCNV2, KIF11, KIR2DL4,
KLK15, LEP, LGALS3, MAP3K1, MAP3K8, MAPT, MDM2, MME, MMP9, NPPB, PAX5, PINK1, POLB, POLG, POLR2A, POLR2B, PPARG, PTGS2, RAD51, RASSF1, RDH5, RET, RNU1-4, RPA2, S100A6,
SENP1, SLC22A4, SLC22A5, SLC2A9, SLC6A4, SLFN11, STAB1, SUMO2, TERT, TFE3, TNF, TOP2A, TP53, U2AF1, U2AF2, UNG, USP9Y, VNN1, VWF, XPC, YWHAQ

Gene set: discrimination
